# bone cancer

Organism: Homo sapiens
Source: Harmonizome dataset GWASdb SNP-Disease Associations
Set type: disease
Association: gene-disease associations by manual GWAS curation
Measurement: genetic association by data aggregation from genome-wide association and other genetic association studies

A connective tissue cancer that is located_in bone and is characterized by uncontrolled cellular proliferation that destroys normal bone tissue. (Human Disease Ontology, DOID_184)

Genes (14):
- EGR2 (early growth response 2)
- GRM4 (glutamate metabotropic receptor 4)
- CIROZ (ciliated left-right organizer protein containing ZP-N domains)
- ADAMTS6 (ADAM metallopeptidase with thrombospondin type 1 motif 6)
- ADAMTS17 (ADAM metallopeptidase with thrombospondin type 1 motif 17)
- TASOR2 (transcription activation suppressor family member 2)
- ARHGEF10 (Rho guanine nucleotide exchange factor 10)
- CREB5 (cAMP responsive element binding protein 5)
- ZC3H3 (zinc finger CCCH-type containing 3)
- KCNMA1 (potassium calcium-activated channel subfamily M alpha 1)
- MTSS1 (MTSS I-BAR domain containing 1)
- GPR149 (G protein-coupled receptor 149)
- TRAPPC9 (trafficking protein particle complex subunit 9)
- RAD50 (RAD50 double strand break repair protein)

Link: http://jjwanglab.org/gwasdb/gwasdb2/gwasdb2/go_trait/DOID:184
